# polymyositisdermatomyositis

Organism: Homo sapiens
Source: Harmonizome dataset GeneRIF Biological Term Annotations
Set type: biological term
Association: gene-biological term associations from literature-supported statements describing functions of genes
Measurement: association by literature curation

A myositis and is_a dermatitis that results_in inflammation located_in muscle and located_in skin. The disease may result from either a viral infection or an autoimmune reaction.. A subacute or chronic inflammatory disease of muscle and skin, marked by proximal muscle weakness and a characteristic skin rash. The illness occurs with approximately equal frequency in children and adults. The skin lesions usually take the form of a purplish rash (or less often an exfoliative dermatitis) involving the nose, cheeks, forehead, upper trunk, and arms. The disease is associated with a complement mediated intramuscular microangiopathy, leading to loss of capillaries, muscle ischemia, muscle-fiber necrosis, and perifascicular atrophy. The childhood form of this disease tends to evolve into a systemic vasculitis. Dermatomyositis may occur in association with malignant neoplasms. (From Adams et al., Principles of Neurology, 6th ed, pp1405-6) (Experimental Factor Ontology, EFO_0000398)

Genes (13):
- BLK (BLK proto-oncogene, Src family tyrosine kinase)
- CXCL8 (C-X-C motif chemokine ligand 8)
- FAM167A (family with sequence similarity 167 member A)
- FAS (Fas cell surface death receptor)
- IFIH1 (interferon induced with helicase C domain 1)
- IL10 (interleukin 10)
- IL6 (interleukin 6)
- MIR146A (microRNA 146a)
- MUC1 (mucin 1, cell surface associated)
- SFTPD (surfactant protein D)
- STAT4 (signal transducer and activator of transcription 4)
- TGM2 (transglutaminase 2)
- TNF (tumor necrosis factor)
